Transcription factor: ZNF229 (zinc finger protein 229)
Species: Homo sapiens
Database: ChEA3 tissue library, skin
Content: genes co-expressed with the factor in samples of this tissue

Co-expressed genes (300):
GOLGA8F, KLHL27, PLAC1, AC087499.9, RP11-568G11.5, RP11-344N17.2, TM4SF19-DYNLT2B, RP11-359P18.2, ADAM9, RP11-493G17.4, ITGB1, IARS1, RP11-136C24.1, POFUT1, LRR1, PRDM4, NOP56P3, RP11-240E2.2, ZSCAN21, FKTN, HMGN3P1, OR5BT1P, ARSJ, CAP1, RP11-365F18.6,
CERKL, EIF2B5, STK17A, ASS1P12, TPRKBP1, ASNSP4, NAXE, EEF1A1P41, RP11-231N9.1, ZNF300, ANXA2, BZW1, VDAC1, CTC-360J11.4, UAP1, RP5-849H19.2, TOMM34, CAPN2, CYCSP11, YBX1P8, GNPNAT1, AKR1B1P6, SLC36A1, NMB, CNIH1,
TINF2, ABLIM3, DCBLD2, AP000295.9, CAMK1G, ATP8B3, TNFRSF10B, SRP54, AC007790.4, SCRN1, EIF4E2, AC079767.3, UBE2Q2P4Y, UBE2Q2P5Y, SLC25A24, TMX2P1, UBE2V1P3, ENO1P1, SSR3, TMED5, RMND1, TMED7-TICAM2, OSTCP8, CLP1, MCFD2,
PSMD1, BZW1P2, TRIP4, GOLGA8G, CRK, TMEM185B, HSF2BP, RP11-331N16.1, GTF2E2, GOLGA5, CETN2, HMGN2P22, FAHD2A, AAGAB, DNAAF8, GEMIN8, IKBIP, CTD-2503O16.1, BMS1P21, AC073410.1, AC005480.1, MINPP1, PI4K2A, FARSB, TWF1,
RP11-24B13.2, ENC1, POP1, GPR108, RARS1, GSTO1, DPH3, NECTIN3, ERLEC1P1, RP11-403N16.5, BFAR, DCBLD1, CEP164P1, NT5E, SARNP, JPT1, HMG20A, CTNNBL1, SBDS, PRKAG1, NFRKB, AC104843.3, GFPT1, C1orf94, TRIM55,
PPP1R2P10, CENPN, CLIC4, GRPEL1, TFPI2, SPTLC1, NTMT1, UBC, SPATA24, COPB1, NT5C2, MET, RP11-673D15.8, SELENOS, AC018442.1, PFN2, TSHZ3, AC073069.2, ZNF257, GTPBP4, MYL12B, CLIC1, CTA-331F8.1, RP11-109N23.6, RP1-59B16.1,
ARMCX2, GPR39, ZMYM1, RP11-244H18.4, HDLBP, TAS2R43, RPL17P3, RP11-438J1.1, RP11-649E7.8, OXSM, SMURF2P1, GLRX3, LRRC59, TVP23C-CDRT4, CREB3, SLC10A3, PVR, IMMT, NRIP3, LINC03124, DFFBP1, ATP2B1, TARS1, AC133141.1, EIF1P5,
RALB, DNAJC19P8, POLR3A, GARS1, FRMD6, AP000857.2, SLFN11, RRAS2, GSDME, MYO1B, SERPINE1, RPLP1P13, SLIT2, ZNF816-ZNF321P, TRMT6, EXT2, TTC4, ANTXR2, BCAR3, MTCH2, RPS10P28, P4HA2, RP13-13A3.1, AVEN, ITGA2,
NLGN4Y, NFU1, MRPL27, LIMA1, CCNG1P1, RP1-177A13.1, RP11-426L16.10, PLEKHB2, RP11-263K4.1, HDAC11, UPF3AP1, AL109923.1, TNFRSF10D, RP5-1041C10.3, INTS13, IFNWP19, HMGB3P10, AC008850.3, TRIM21, RP1-168P16.3, NIFK, ENTPD7, ATP13A3, AC068831.17, TOR1B,
GOLGA6L10, PPP2CB, LL0XNC01-116E7.4, SRP9P1, CACYBPP1, RPS4XP23, PIGU, RP11-73M18.2, MGLL, DPM1, PANK4, GLB1, OSBPL9P3, TPD52L2, PPP4R4, KLHL5, MAD2L1BP, CDC27, RHOC, ALCAM, ADORA2B, ACSL3, ALAS1, RP11-108K14.8, G0S2,
KCNH1, BUD31, GFM2, OFD1P4Y, RPL23AP20, RAMACL, TIMM17A, RP11-244H3.4, INPP5A, TMBIM6, FTH1P16, ALG5, CAV1, ABC14-864958H18.2, GLIPR1, PPA1, GPSM2, BPGM, TPM3P9, HSPA9, TCTN3, KITLG, RP5-1028K7.3, RPL15P3, ZNF859P,
PDCL3, RP11-560B16.5, AL034550.1, MED27, ULBP1, MRPL58, SRXN1, SDC4, RP11-521C20.1, RGS4, COPA, RRS1, NOM1, EPX, SEC14L2, TSLIG3A, SURF4, RPN1, RASA1, TEFM, SHC1, SS18L2P1, NUDCD1, SMYD2, APEX1
